Organism: Homo sapiens
Source: KEA3, HIPPIE library
Content: binding partners from HIPPIE

Interacting proteins (20):
- ZNF169 (zinc finger protein 169)
- THAP11 (THAP domain containing 11)
- TNFRSF19 (TNF receptor superfamily member 19)
- EHMT1 (euchromatic histone lysine methyltransferase 1)
- NANOG (Nanog homeobox)
- MATR3 (matrin 3)
- KPNA6 (karyopherin subunit alpha 6)
- RBM4B (RNA binding motif protein 4B)
- LRP1 (LDL receptor related protein 1)
- AURKB (aurora kinase B)
- FBXL6 (F-box and leucine rich repeat protein 6)
- RPL28 (ribosomal protein L28)
- IL17RA (interleukin 17 receptor A)
- APP (amyloid beta precursor protein)
- HERC5 (HECT and RLD domain containing E3 ubiquitin protein ligase 5)
- P4HA3 (prolyl 4-hydroxylase subunit alpha 3)
- ZNF324B (zinc finger protein 324B)
- THBS3 (thrombospondin 3)
- MYC (MYC proto-oncogene, bHLH transcription factor)
- HSP90AB1 (heat shock protein 90 alpha family class B member 1)

Kinase: HASPIN (histone H3 associated protein kinase)
